Organism: Homo sapiens
Source: ChEA3 tissue library, other lower GI
Content: genes co-expressed with the factor in samples of this tissue

Co-expressed genes (300):
LTN1, MAP3K2, ZBTB41, DCUN1D1, PTAR1, CHIC1, KLHL28, CAPN7, NUFIP2, ZNF24, DNAJB14, RBAK, MARCHF7, GNPDA2, BROX, UBA6, MIER1, MANEA, LEMD3, TRIM23, UHMK1, APPL1, SNX14, ZBTB33, ZBTB44,
TRAPPC6B, WDR36, YOD1, RBM27, SLC25A46, TASOR, DPP8, RCHY1, BNIP2, ABHD13, MYSM1, SOCS4, PTBP3, INTS2, LRRC40, AKAP11, ZNF17, MBTD1, RASA2, SLC30A7, YTHDC2, MINDY3, ZBTB11, BRWD3, LARP4,
LYSMD3, NAA30, PCMTD1, ZNF770, RPE, GPR180, STRN, BRAF, RNF138, STAG2, FBXL3, TRAPPC13, STAM2, FBXO11, FBXO30, BCLAF1, TRIM33, GABPA, PAN3, STXBP3, FHIP2A, AGL, ZDHHC17, TMEM168, LNPEP,
ZNF441, TMEM106B, SNX13, RB1, CARNMT1, PPP4R3B, CCNJ, DIS3, SIRT1, SMAD4, TENT2, FBXO3, TAS2R20, CHD1, AGPS, NHLRC2, CPNE3, SMARCAD1, IREB2, ITCH, TLK1, CERT1, ZNF12, CLOCK, MSL2,
ZNF181, LATS1, EPS15, ELMOD2, MFN1, G3BP1, ETAA1, BIRC2, EXOC5, ZBTB26, RANBP6, RC3H1, FMR1, RBM26, SMIM13, HAUS6, SLC25A40, DDX6, OSBPL8, HCFC2, TNKS2, PIK3CA, CASD1, MTX3, ZNF655,
FAM76B, EXOC8, SCYL2, CCNT1, ZHX1, WASHC4, NAPB, SLC35A5, MFSD8, ZBTB6, FAR1, PHC3, PPP1CB, PIK3C2A, PPM1A, SMC6, ZNF780B, USPL1, UBA5, RB1CC1, TAS2R14, ACAP2, KLHL9, CNOT6L, CEP85L,
RCOR3, NEDD1, DCUN1D4, TIGD7, FOXN2, ZNF107, ZFYVE16, NMD3, TMX3, ALG10B, CBR4, GPBP1, ZNF33A, TBCEL, ADAM10, ATAD1, ATF2, SLC25A36, MAP3K7, ZBTB1, DCAF17, FPGT, ZNF354C, TRAPPC8, CHUK,
FAM8A1, UBXN7, TRUB1, ZNF180, TMTC3, USP33, GTF2A1, TMED8, TTC14, ZNF721, CEP120, PJA2, XPO4, UBE3A, VCPIP1, NUP58, PURB, SPAST, TBC1D15, USP45, RASA1, SLC30A9, MKLN1, PPP2R5E, RNF139,
TBK1, CNOT6, LIG4, BTBD1, AEBP2, EFCAB7, ERGIC2, AFF4, CLK4, CHML, ZNF92, ANKRD13C, MED13, SOS1, POLI, HS2ST1, CMTR2, ATP11C, MFAP3, DZIP3, VPS54, ZDHHC21, DCLRE1A, CACNA2D1, N4BP2L2,
PPIP5K2, FGFR1OP2, ETNK1, WDR26, SCFD1, MOB1B, RPRD1A, ARPP19, TMEM33, OSBPL11, PLEKHF2, CGGBP1, UBE2D3, HACE1, TMED7, KCTD9, RUFY2, CCNC, PTPN4, HNRNPLL, NUP54, TRMT1L, MON2, CRBN, PLEKHA8,
IGIP, GEN1, GXYLT1, TBC1D23, SCAF11, C9orf72, YES1, FEM1C, CARF, TMEM123, MIB1, ALG6, UBE2W, DDX3X, ZNF624, FBXO28, PPP4R1L, ZFP28, ARL5A, USO1, ZMYM1, PAPOLA, PRPF40A, MOSPD2, RAP2A,
KTN1, DCK, IPO7, RC3H2, POT1, TMEM184C, GOLT1B, CRYZP1, C2CD5, TRNT1, IPO11, GUF1, SMARCA5, PRKD3, KANSL1L, PEX3, MAP4K3, FASTKD2, RIOK2, TNPO1, JAK2, ZMYM2, G2E3, ZNRF2, RBM41

Transcription factor: ZNF654 (zinc finger protein 654)
